# Golgi to lysosome transport

Organism: Homo sapiens
Source: Harmonizome dataset GO Biological Process Annotations 2025
Set type: biological process
Association: gene-biological process associations from curated gene annotations
Measurement: association by literature curation

The directed movement of substances from the Golgi to lysosomes. (Gene Ontology, GO_0090160)

Genes (11):
CCDC91, CLN3, LAPTM5, AP4M1, AP1G1, LAMP1, GAK, SORT1, RBSN, ANKFY1, EHD3

Link: http://amigo.geneontology.org/amigo/term/GO:0090160
